Ganglioside GD3 (d18:1/26:0)
Homo sapiens, Harmonizome dataset HMDB Metabolites of Enzymes

Link: http://www.hmdb.ca/metabolites/HMDB04919
Set type: metabolite
Association: protein-metabolite associations by manual literature curation
Measurement: association by literature curation

Genes (41):
NPC2 PIGH PLEKHA8P1 PIGM B3GNT5 PIGS PIGP LBP PIGQ CD1D CD1A GPAA1 B4GALNT1 CD1C PIGC PIGK GBGT1 PIGF CD1B GM2A PIGU PIGZ CPTP CD1E GBA2
PIGX ST8SIA1 PLEKHA8 PIGG PIGO B3GALT5 PIGA PIGV PIGT PIGW GLTPD2 PIGN PIGB PIGY GLTP PIGL
